impaired sperm penetration of zona pellucida
Mus musculus, Mouse Genome Informatics, Mammalian Phenotype annotations of single-gene genotypes

reduced ability or inability of sperm to infiltrate the zona pellucida in order to reach the oocyte; the process involves digestive enzymes from a modified lysosome called the acrosome, situated at the head of the sperm

Identifier: MP:0030976
Synonyms: impaired penetration of zona pellucida
Parent terms: is a impaired fertilization

Genes whose perturbation gives this phenotype (26):
- Garin5a (golgi associated RAB2 interactor 5A): Garin5a<em1Osb>/Garin5a<em1Osb> PMID:38935810
- Catsper2 (cation channel, sperm associated 2): Catsper2<tm1Gar>/Catsper2<tm1Gar> PMID:14657366
- Dkkl1 (dickkopf-like 1): Dkkl1<tm1.1Mldp>/Dkkl1<tm1.1Mldp> PMID:19596312
- Garin2 (golgi associated RAB2 interactor 2): Garin2<em1Osb>/Garin2<em1Osb> PMID:38935810
- Cfap97d1 (CFAP97 domain containing 1): Cfap97d1<em1Osb>/Cfap97d1<em1Osb> PMID:32785227; Cfap97d1<tm1a(KOMP)Wtsi>/Cfap97d1<tm1a(KOMP)Wtsi> PMID:32785227
- Kmt2e (lysine (K)-specific methyltransferase 2E): Kmt2e<tm1Apa>/Kmt2e<tm1Apa> PMID:22069496
- Prnd (prion like protein doppel): Prnd<tm1Aag>/Prnd<tm1Aag> PMID:12110578
- Catsper1 (cation channel, sperm associated 1): Catsper1<tm1Clph>/Catsper1<tm1Clph> PMID:11595941
- Gm773 (predicted gene 773): Gm773<em1Smtb>/Y PMID:34326397
- Garin1b (golgi associated RAB2 interactor 1B): Garin1b<em1Osb>/Garin1b<em1Osb> PMID:34714330
- Tnp2 (transition protein 2): Tnp2<tm1Wen>/Tnp2<tm1Wen> PMID:11385107
- Garin4 (golgi associated RAB2 interactor family member 4): Garin4<em1Osb>/Garin4<em1Osb> PMID:38935810
- Fyn (Fyn proto-oncogene, Src family tyrosine kinase): Fyn<tm1Sor>/Fyn<tm1Sor> PMID:21918125
- Arrdc5 (arrestin domain containing 5): Arrdc5<em1Oat>/Arrdc5<em1Oat> PMID:37069147
- Smcp (sperm mitochondria-associated cysteine-rich protein): Smcp<tm1Wen>/Smcp<tm1Wen> PMID:11940662
- Apob (apolipoprotein B): Apob<tm1Bres>/Apob<+> PMID:8855280
- Irgc (immunity related GTPase cinema): Irgc<em1Osb>/Irgc<em1Osb> PMID:35618043
- Grid2 (glutamate receptor, ionotropic, delta 2): Grid2<ho-Jwg>/Grid2<ho-Jwg> PMID:1689261
- Garin5b (golgi associated RAB2 interactor family member 5B): Garin5b<em1Osb>/Garin5b<em1Osb> PMID:38935810
- Dnah1 (dynein, axonemal, heavy chain 1): Dnah1<ferf1>/Dnah1<ferf1> PMID:30734403
- Prss21 (serine protease 21): Prss21<tm1Tba>/Prss21<tm1Tba> PMID:18754795
- Tex46 (testis expressed 46): Tex46<em1Ncvc>/Tex46<em1Ncvc> PMID:38516277
- Prss54 (serine protease 54): Prss54<tm1Zgwg>/Prss54<tm1Zgwg> PMID:35863763
- Kif9 (kinesin family member 9): Kif9<em1Osb>/Kif9<em1Osb> PMID:32072696
- Fer1l5 (fer-1 like family member 5): Fer1l5<tm1Osb>/Fer1l5<tm1Osb> PMID:36696506
- Garin3 (golgi associated RAB2 interactor 3): Garin3<em1Osb>/Garin3<em1Osb> PMID:38935810
